Membranous Glomerulonephritis
Homo sapiens, Enrichr library GeDiPNet 2023

Set type: genes associated with a disease
Resource: http://gedipnet.bicnirrh.res.in/

Genes (30):
- ALB (albumin)
- APOA1 (apolipoprotein A1)
- BTNL2 (butyrophilin like 2)
- C3 (complement C3)
- CYP21A2 (cytochrome P450 family 21 subfamily A member 2)
- EGFL8 (EGF like domain multiple 8)
- EHMT2 (euchromatic histone lysine methyltransferase 2)
- EHMT2-AS1 (EHMT2 and SLC44A4 antisense RNA 1)
- FOXP3 (forkhead box P3)
- GAA (alpha glucosidase)
- GPANK1 (G-patch domain and ankyrin repeats 1)
- HLA-B (major histocompatibility complex, class I, B)
- HLA-DMB (major histocompatibility complex, class II, DM beta)
- HLA-DQA1 (major histocompatibility complex, class II, DQ alpha 1)
- HLA-DQA2 (major histocompatibility complex, class II, DQ alpha 2)
- HLA-DRB1 (major histocompatibility complex, class II, DR beta 1)
- MUCL3 (mucin like 3)
- POU5F1 (POU class 5 homeobox 1)
- PPT2 (palmitoyl-protein thioesterase 2)
- PPT2-EGFL8 (PPT2-EGFL8 readthrough (NMD candidate))
- PRKCD (protein kinase C delta)
- PRRC2A (proline rich coiled-coil 2A)
- PSORS1C1 (psoriasis susceptibility 1 candidate 1)
- RNF5 (ring finger protein 5)
- SFTA2 (surfactant associated 2)
- SLC7A7 (solute carrier family 7 member 7)
- TCF19 (transcription factor 19)
- TSBP1 (testis expressed basic protein 1)
- TSBP1-AS1 (TSBP1 and BTNL2 antisense RNA 1)
- WHR1 (winged helix repair factor 1)
